Set: glycerol transmembrane transport
Species: Homo sapiens
Database: Harmonizome dataset GO Biological Process Annotations 2023
Description: The directed movement of glycerol into, out of or within a cell, or between cells, by means of some agent such as a transporter or pore. Glycerol is 1,2,3-propanetriol, a sweet, hygroscopic, viscous liquid, widely distributed in nature as a constituent of many lipids. (Gene Ontology, GO_0015793)
Link: http://amigo.geneontology.org/amigo/term/GO_0015793
Set type: biological process
Association: gene-biological process associations from curated gene annotations
Measurement: association by literature curation

Genes (9):
AQP7, AQP9, AQP11, LOC100509620, AQP10, AQP1, AQP7P3, AQP3, AQP2
